Regulator: Gata1 (GATA binding protein 1)
Species: Mus musculus
Database: RegNetwork

Targets (1798):
Gpc3, Zfp740, Actr1a, Sf3b2, Ccdc6, Aebp2, Rab1b, mmu-miR-149-5p, Vsig1, Tspyl3, Kctd12, Setbp1, Dqx1, mmu-miR-883a-5p, mmu-miR-466g, Nras, Adam10, Mir1964, Samd12, Zbtb33, Angpt1, mmu-miR-1197-3p, mmu-miR-9-5p, Rsrc1, mmu-miR-669h-5p,
Reln, mmu-miR-323-5p, Blnk, Slc18a3, mmu-miR-598-5p, Hoxa11os, Mir9-1, Trappc6b, mmu-miR-1929-3p, Mir758, Ppara, Mir1936, Iftap, Ap4b1, mmu-miR-381-3p, Gm6607, Zhx1, Eif4ebp3, Mcf2, Klhl6, Zfp46, Ddx5, Dolk, mmu-miR-9-3p, Phactr2,
mmu-miR-5615-3p, Snca, mmu-miR-361-5p, mmu-miR-291b-3p, Ace2, Aqp4, Nos3, Stxbp4, Bmi1, Scarna8, mmu-miR-33-3p, C87436, mmu-miR-670-5p, Treh, Fbxw9, Zfp652os, mmu-miR-3113-3p, Mir1195, Mtx2, Reno1, 4930448K20Rik, Dctn3, Iqgap1, Dido1, mmu-miR-434-5p,
Sqle, Rusc1, Vax2, Or5bh3, Abcf3, Hoxc13, Actl7a, mmu-miR-148a-3p, mmu-miR-139-5p, Mir494, mmu-miR-155-3p, Atp13a3, mmu-miR-532-5p, Abhd14a, Fabp1, Tubb4b, 6530402F18Rik, mmu-miR-423-5p, Trpt1, Nsrp1, Ggn, Mir3473a, Mir93, mmu-miR-1957a, Mir671,
mmu-miR-5621-3p, Cdkn1c, R3hcc1l, Hoxd9, Dgat2, mmu-miR-431-3p, AA465934, Zfp454, mmu-miR-669a-3p, Usp6nl, mmu-miR-3572-5p, Mir28c, Ptpn12, Mrps10, Cep63, Zswim2, mmu-miR-29b-1-5p, Atp11a, Scrn1, Or51i2, mmu-miR-181d-3p, Dnajb7, Prox1, Naa38, Myh9,
Myl4, AW209491, Rbm41, Mir6402, Nin, Lmtk2, Srsf11, Eif2b2, Flt1, Smg5, Ubn1, Klc4, Zfp827, Pfdn4, mmu-miR-3105-5p, Atf3, mmu-miR-3113-5p, mmu-miR-654-5p, Mtf1, Pcnx1, Hdac1, Pcdha8, Mir705, 4930425O10Rik, Sh3rf1,
Dok3, Gadd45a, Dpy19l1, Mir3970, Mir6381, Or10j27, mmu-miR-295-5p, Foxp2, Adrm1, Baz1b, Cxcl5, Nnat, Bbx, mmu-miR-1943-5p, A330048O09Rik, Hhex, Lpar4, Traip, Eda, Fgg, Rnf122, Mir6396, Chd4, Mir1898, mmu-miR-325-3p,
Jph1, mmu-miR-20a-3p, Sipa1l2, mmu-miR-1933-5p, mmu-miR-486-5p, Or5i1, BC056474, Hsfy2, Rtn4, 4930467K11Rik, Mir679, Gm10549, Mageb3, mmu-miR-140-5p, Dnajc9, 4930509K18Rik, mmu-miR-467a-3p, Tsen34, mmu-miR-3089-3p, Csrp2, Serpine2, Pdlim7, mmu-miR-3079-5p, mmu-miR-380-5p, mmu-miR-17-3p,
mmu-miR-206-5p, 9530091C08Rik, Slc25a11, 2310005E17Rik, Nrep, Sorbs1, Terf2ip, Mir6410, mmu-miR-297a-3p, mmu-miR-468-3p, mmu-miR-218-2-3p, Mir1193, A730020E08Rik, mmu-miR-680, mmu-miR-770-5p, 4930406D18Rik, mmu-miR-140-3p, Gm7694, Igf2os, Slc45a3, Or4c10b, Lrrc28, Mir17hg, mmu-miR-6537-5p, Trappc4,
Slc34a3, mmu-miR-760-3p, mmu-miR-3063-3p, mmu-miR-342-3p, Gm9376, Mir299a, Mir3064, Mir5098, mmu-miR-670-3p, Gdap2, mmu-miR-411-5p, Ube2g2, mmu-miR-5117-3p, Mir1192, Lmcd1, Frrs1l, Krtcap2, Srr, Tbx3, Wnt9a, Ccng2, Ube2m, mmu-miR-369-3p, Bdnf, Gm15417,
mmu-miR-181c-3p, Hmx3, Rps25, Fkbp10, Mir5103, Med1, mmu-miR-25-3p, mmu-miR-3075-5p, 6430411K18Rik, 9830166K06Rik, Cysrt1, Nmt2, Kdm3b, Csnk1d, Mir17, Tut7, Srsf2, Foxd3, Idh3g, Rab5b, 4930592I03Rik, Kcnn2, Mir5112, mmu-miR-592-3p, Upk3b,
Klf1, Zfp385a, mmu-miR-466f, Ugp2, mmu-miR-376a-3p, Purb, Or4d10, Krt71, Apip, Cops7a, 1700109G15Rik, Mir6383, Asic4, Mir195b, mmu-miR-6416-3p, Celf3, Spdef, mmu-miR-150-3p, mmu-miR-32-3p, Chst4, Ttk, Defb19, Gm5464, Myf6, Pcdhb18,
Maml2, mmu-miR-374b-5p, mmu-miR-29a-3p, Zfpm1, Defb20, Ihh, Mir6541, Sorbs3, mmu-miR-29a-5p, Gm16701, Gria2, Map4k5, Pten, mmu-miR-187-3p, Rep15, R3hdm4, Fam219aos, Gata3un, Bcl11a, Ctnnd1, mmu-miR-1947-5p, Il17re, mmu-miR-19b-1-5p, Cnrip1, Nmnat2,
Atp5pd, Dtd2, Dusp2, Smc5, Or4d6, mmu-miR-300-5p, mmu-miR-3093-3p, Rims3, mmu-miR-698-5p, Mir1197, Rhcg, Micos13, Ttc36, Tnfaip8l3, Chrna5, Lsp1, Mir129-2, AU040320, Dlx4os, Evc, mmu-miR-151-3p, Pum2, Ror1, Lmo3, Plagl2,
mmu-miR-1197-5p, Kcnip4, Mir6342, Ucn2, mmu-miR-190a-3p, Eef1a2, A330102I10Rik, Mir5128, Sln, Tra2a, Il1rapl2, mmu-miR-1964-3p, Mir5097, Creb1, Slc6a19, Dmrtc2, Lrp1, mmu-miR-1964-5p, Sptssb, Mbd3, Cacnb4, mmu-miR-742-5p, Nlrc5, Nelfb, Yif1a,
Mir196a-1, Timm10b, Ehmt2, Kifc3, Ppp5c, Cela1, mmu-miR-219-5p, Ltbp4, mmu-miR-875-3p, mmu-miR-299a-3p, mmu-miR-5627-5p, Stx4a, Tfam, Mir20a, mmu-miR-421-5p, Mir5114, Mir669i, Fkbp2, Mir488, Ecm1, 4930545E07Rik, mmu-miR-22-3p, Mlh1, Prg3, mmu-miR-615-3p,
mmu-miR-380-3p, mmu-miR-3098-3p, Pkhd1l1, Meis1, Ccdc82, Ptpn5, Or2d2b, Mir6375, Ubxn7, Krt73, mmu-miR-468-5p, Eef2kmt, Fam110d, Dennd2d, Kctd1, Ikzf4, Zfhx4, Lmo2, 4930544M13Rik, mmu-miR-488-3p, Scp2d1, Scg2, Kmt2b, Mir5136, Shld1,
Kdm2b, Hira, Drd5, mmu-miR-598-3p, mmu-miR-758-5p, mmu-miR-381-5p, Crip1, mmu-miR-3077-5p, Pcdh7, Sp9, Synj1, mmu-miR-184-3p, Mir1190, Gm10658, Mir1895, Osgin1, Hapln4, Gdf6, mmu-miR-6416-5p, Slc40a1, mmu-miR-431-5p, Pth1r, Mir6394, Ttc19, mmu-miR-5625-5p,
mmu-miR-383-3p, Mir327, mmu-miR-19a-3p, Mpv17l2, Asb5, Hpse2, mmu-miR-3078-3p, mmu-miR-1843a-5p, Chpt1, Mir6404, Prss53, Rbm38, Mir1960, Mir6338, Anapc11, Rbbp7, Naprt, Mir873b, Rab33b, mmu-miR-770-3p, mmu-miR-5619-5p, mmu-miR-1306-5p, Mir1306, Trib1, Gcnt4,
Gngt2, Lama4, Rab31, Mir3093, Mir3971, Plxnc1, mmu-miR-5107-5p, mmu-miR-374b-3p, Retsat, Tbx2, Gata5, Trp63, mmu-miR-299a-5p, Snx17, mmu-miR-465c-3p, mmu-miR-16-1-3p, Pgrmc2, Gch1, 4930434J06Rik, Sec13, Gm16793, Mir6352, Wrnip1, Krt14, Zdhhc17,
Zscan29, Ncoa1, Sfrp5, mmu-miR-129-5p, mmu-miR-409-5p, Tox3, mmu-miR-124-3p, Mir707, Gm19782, Vstm2l, mmu-miR-346-3p, Atp1a1, Ccnf, mmu-miR-211-5p, Sox2, Vps41, mmu-miR-452-3p, Pcdha9, Phldb3, mmu-miR-331-5p, 1700027I24Rik, Wdr6, mmu-miR-294-3p, Mamdc4, E130304I02Rik,
Lrig3, Tsacc, A130010J15Rik, 2810032G03Rik, Mir681, mmu-miR-30c-1-3p, Hoxb5, Csf2, Crem, Urod, mmu-miR-218-5p, Ddhd1, Pgm2l1, Uckl1, Cd226, Oaz1, Mir6244, Ca9, Nadk, Ccdc167, Lcat, mmu-miR-410-5p, Mir1969, mmu-miR-3085-3p, mmu-miR-539-5p,
Celf4, Nkiras1, Actn2, Dnttip1, Ren1, mmu-miR-377-5p, B130024G19Rik, Mir3100, mmu-miR-488-5p, Sox6, mmu-miR-1188-5p, Itsn1, Gmppa, mmu-miR-702-3p, Rps26, Nphs1, mmu-miR-448-3p, Dcaf7, Slc12a4, Tfcp2l1, Bbs10, Nudt21, Lad1, mmu-miR-743a-5p, mmu-miR-539-3p,
Coa8, mmu-miR-17-5p, mmu-miR-679-3p, Gabarap, Ptpro, mmu-miR-654-3p, Patl2, 1700034K08Rik, mmu-miR-199a-3p, mmu-miR-214-5p, mmu-miR-145a-3p, Slc25a4, mmu-miR-5117-5p, Slc32a1, Mir713, Smarca4, Abl1, Hoxc11, Mir1932, Repin1, Zswim7, mmu-miR-1306-3p, 4930433B08Rik, mmu-miR-3070b-3p, Mir5130,
mmu-miR-494-5p, Lmx1b, Rfx1, Ogfr, mmu-miR-669o-3p, C1ql1, Itga3, Hba-x, Fermt2, Ddx17, mmu-miR-32-5p, Ppt2, mmu-miR-3070a-5p, Pggt1b, mmu-miR-331-3p, Dnmt3a, Fnbp4, Cic, Gpr174, Bend3, Ankrd1, Zfp408, mmu-miR-344f-3p, Myt1, Trim44,
Rnf38, Tek, 2210039B01Rik, Tnn, mmu-miR-455-3p, Or51a5, Atxn7l3b, Znhit6, Pus7l, mmu-miR-3062-3p, Camsap2, Emp2, Olig3, Pou4f2, mmu-miR-5619-3p, mmu-miR-466i-3p, Gm17751, Mir9-2, Smap2, Fos, Ccdc136, H2al3, Il1rapl1, Top6bl, Khk,
1700044C05Rik, Cacna1e, Pou2f3, mmu-miR-340-5p, Col9a2, Astl, Mrpl51, Fam221b, Apoc1, mmu-miR-127-3p, Slmap, Mir6378, Ing4, mmu-miR-136-3p, Mir882, Ebp, Grik2, Osbpl7, mmu-miR-28a-3p, mmu-miR-196b-5p, 1700123O12Rik, Arid3b, mmu-miR-3090-5p, Ccdc85b, Ddit4l,
Kat5, mmu-miR-344d-3-5p, Tlx1, Ints14, Aldh1a1, mmu-miR-136-5p, Ift43, Pcdh9, Sdhb, Ank2, Gsc, Cdk6, Spta1, 1600023N17Rik, Cdh24, Dab2ip, Ppp2r5c, mmu-miR-6540-5p, Or51f23b, Plod3, mmu-miR-383-5p, mmu-miR-377-3p, mmu-miR-1b-5p, mmu-miR-3064-5p, Alyreffm1,
Nkx2-2os, Rspo2, Ndufa7, Nr0b2, Ubap2l, mmu-miR-448-5p, Myf5, mmu-miR-5107-3p, Sorbs2os, Smim45, mmu-miR-1224-5p, Smarcd1, Chmp2a, Ski, mmu-miR-702-5p, mmu-miR-143-3p, Il3, Cap1, Vegfb, Mir6353, mmu-miR-669h-3p, Kif1b, 4833428L15Rik, Galk1, mmu-miR-669a-5p,
Mir6336, Hdac9, Dab2, mmu-miR-433-5p, mmu-miR-3058-5p, mmu-miR-293-5p, 1700102P08Rik, Pax6, mmu-miR-1247-5p, Gse1, Psmc6, Macir, Plekhg6, Klhdc7b, Vti1b, Phkb, mmu-miR-5625-3p, Elk4, Mir106b, Acly, Foxo4, mmu-miR-28a-5p, mmu-miR-877-5p, Mhrt, Mir6376,
mmu-miR-92a-3p, Rora, Rpl23a, Zfp692, Sall2, Or51a6, Mir704, Map1lc3a, mmu-miR-100-3p, Hao1, Klhl14, Cebpb, Rab3d, Mir6237, Ppp4c, Cxxc1, En1, Mir451b, Zfp282, mmu-miR-190a-5p, mmu-miR-100-5p, Pklr, Abcc6, Mir378a, Kcnd1,
Plekhg4, Ppa1, Hotair, mmu-miR-196b-3p, Or2a25, Acss2os, mmu-miR-1929-5p, Gm10677, mmu-miR-3090-3p, Tma7, mmu-miR-376a-5p, Zbtb4, Sh2b3, A530013C23Rik, Mir717, Shank1, Rtf1, mmu-miR-129-1-3p, mmu-miR-615-5p, Hoxd10, Sox14, Myot, Tmem255a, Rabgap1l, Aif1l,
Pigl, Mir208b, Rmdn3, Csgalnact1, Gm9895, Fmod, mmu-miR-145a-5p, Chst11, mmu-miR-365-2-5p, Stoml2, Oaz1-ps, mmu-miR-743b-5p, C330022C24Rik, Tal1, Cog8, Exoc3l, Plekha6, Trp53, Gpr135, mmu-miR-344c-5p, Cacul1, Aoc3, mmu-miR-329-3p, Mir1904, Slc27a3,
mmu-miR-1982-5p, Scamp3, Tmem209, mmu-miR-338-3p, Snord47, mmu-miR-18a-5p, Has2os, Mir6385, Gfi1b, mmu-miR-541-3p, Asb11, Nherf2, Bmp6, Mir127, Mir3969, Mir761, mmu-miR-217-5p, Fbxo44, mmu-miR-216b-5p, Gm1968, D030018L15Rik, Mir5104, mmu-miR-365-3p, mmu-miR-669o-5p, mmu-miR-342-5p,
mmu-miR-3072-5p, Cdc50a, mmu-let-7a-5p, Per1, Mir6399, Shank3, 1700096J18Rik, Tcp11l2, Ehd2, Dlg1, Fcgr2b, Pou3f4, Mir1931, Mir6366, Fbxo45, mmu-miR-452-5p, Chp1, Apbb2, Nkx6-1, Atp6v1g2, Sh2d4b, Prkag1, Cerk, Mir217, Dmtn,
Wfdc15a, Atg3, Satb1, mmu-miR-3087-3p, Kdm6b, Tpi1, mmu-miR-671-5p, Shld2, mmu-miR-344f-5p, Cald1, Hic1, mmu-miR-224-5p, Gm10578, mmu-miR-467a-5p, Gata3os, Cracd, mmu-miR-320-3p, Agpat1, Gkn2, Rps6ka6, mmu-miR-487b-3p, mmu-miR-151-5p, Fam117a, Apmap, Lcn6,
G530011O06Rik, Lamb1, mmu-miR-3078-5p, Aoc1l3, Pyroxd2, Ssr4, mmu-miR-3058-3p, Smo, Mllt3, Itga10, Plekhj1, Gas5, mmu-miR-3063-5p, Sh3tc2, Zmynd8, Esrra, AI413582, Ccdc141, Mir759, Etv4, Myo1c, Fmnl3, Ift74, mmu-miR-133b-5p, Mir6382,
Pde1a, mmu-miR-224-3p, Cog1, 8430422H06Rik, Klhl18, R3hdm1, Akt1s1, Mir432, Nr5a1, Ktn1, Atp8a1, mmu-miR-1b-3p, Bmpr1a, Kif21a, Brms1l, mmu-miR-93-5p, 2810025M15Rik, Ccdc30, Prss22, Mir21b, Arl6ip1, Insig1, Cul1, Chga, Nctc1,
mmu-miR-421-3p, Mira, Ret, Jun, Mospd1, Gbx2, 4930511M06Rik, Ctnnal1, Slc6a9, Pparg, Atp6v0a4, mmu-miR-742-3p, mmu-miR-155-5p, Mir6415, mmu-miR-30c-2-3p, Tomm70a, Fbxw5, Smc3, Sema6a, Lrp2, Pnkp, Mir466j, Epo, Or52e5, mmu-miR-6537-3p,
Hoxa6, Zfp608, Mir3069, Rmi1, Trak1, Vps18, Sofu1, Nisch, Sp8, Sfpq, Scrib, Serpinc1, mmu-miR-1933-3p, Atp6ap1l, Mnd1, Zfp536, Hnrnpc, Tecrl, Krtap11-1, Fli1, Dlx1, mmu-miR-219-1-3p, Rab3ip, Mst1, Gm11529,
Fev, Dnase1l1, mmu-miR-3072-3p, mmu-miR-29b-3p, Slc25a31, mmu-miR-1947-3p, mmu-miR-3099-5p, mmu-miR-329-5p, Gpx5, Ndst2, Ptbp2, Galnt18, Cks1b, mmu-miR-3079-3p, Bpifb4, mmu-miR-669p-3p, Mir1962, Mir19a, Mir669n, Matn1, mmu-miR-15a-3p, mmu-miR-15a-5p, mmu-let-7b-3p, Mir92-1, Mybl2,
mmu-miR-193a-5p, Mir344i, Cpeb4, mmu-miR-1966-5p, Mir698, mmu-miR-22-5p, Tfap4, mmu-miR-574-5p, Tmt1b, Slc12a6, mmu-miR-1968-3p, Mirt1, Tle3, Pde4b, Emp3, mmu-miR-294-5p, Gnaz, B930018H19Rik, Ldb1, Ptprb, mmu-miR-30e-5p, Trub2, Mab21l3, Snora20, Dbpht2,
Diablo, Aste1, Rb1, Pigt, mmu-miR-124-5p, Deptor, mmu-miR-340-3p, Spock3, Cdc6, Eri3, Dmrta2, Trhde, Spry2, Polr1g, Hoxb6, Ptpn7, Mir5106, Gnl2, mmu-miR-3084-3p, mmu-miR-1186a, Slc26a7, Slc7a11, Prdx4, Ank1, Tmed1,
mmu-miR-1193-3p, mmu-miR-466h-5p, Smarca5, Ppp1r12b, Pld5, Sp6, mmu-miR-3097-3p, Tnfrsf4, Midn, Mir6407, Gnpnat1, Anks1, Fam53b, Etv2, Baz2b, Ciart, Arhgap28, Kcnk3, Colec11, mmu-miR-300-3p, Ehbp1, B430010I23Rik, Sox3, Myrfl, Fate1,
mmu-miR-683, Hdac7, Pf4, Rbm5, Adap1, Cdkl3, Six4, mmu-miR-21a-5p, Papola, Zdhhc2, mmu-miR-361-3p, Tekt5, Mir6239, Or10ag58, Mir484, mmu-miR-338-5p, Scarna13, Zmiz2, Lmo1, Adm, Hoxb1, Oxct1, 4930480G23Rik, Klhdc8a, mmu-miR-181c-5p,
Trim66, Mir5131, Cdca7, mmu-miR-1247-3p, Cul9, mmu-miR-344c-3p, Mogat2, mmu-miR-1199-3p, Gigyf1, Cxcr3, mmu-miR-376b-3p, Zfp217, Ren2, Mir709, Rps17, Chchd7, Mir5121, mmu-miR-3085-5p, mmu-miR-466l-5p, Arl4a, mmu-miR-216b-3p, Hpx, Mir1941, Tmem25, Grhl1,
Zdhhc22, mmu-miR-3087-5p, Il4, mmu-miR-466i-5p, Ptges3l, Ptk7, Mir5110, Creb3, Mir5118, mmu-miR-5627-3p, Kcnj3, Pou2af1, mmu-miR-92b-5p, Mir2136, C1galt1, mmu-miR-1982.1-3p, Ubr3, Klc2, Ppp6c, Gdnf, Mta2, mmu-miR-3069-5p, Pabir1, Filip1, Runx1t1,
mmu-miR-10a-5p, mmu-miR-875-5p, Mir1982, Dspp, mmu-miR-187-5p, Mir214, Runx1, Ndufb11, Cenpl, Otogl, Mir25, Tpm1, Radx, Zic4, Mir6369, mmu-miR-106b-5p, mmu-miR-21a-3p, Or51a7, Mir433, Stc1, Gprin3, 4930487H11Rik, Arhgef10l, Snap91, Colgalt1,
Dusp1, mmu-miR-212-5p, Pth, Fgf8, mmu-miR-698-3p, Prps1l1, Mir3470a, Adissp, Herc1, mmu-miR-345-5p, Pkd1l2, Smad5, Mir378b, mmu-miR-376b-5p, 2210408F21Rik, mmu-miR-1843a-3p, mmu-miR-323-3p, 6430710C18Rik, Pcdhac2, 5330411J11Rik, Mir9-2hg, Mir196a-2, Fndc5, Klhl28, Tmem14c,
mmu-miR-3069-3p, mmu-miR-1943-3p, Ncdn, Triml1, Vsnl1, Nfs1, Mir6409, Lcorl, Rarb, Mir2861, Macroh2a3, mmu-miR-409-3p, Rspo4, Dbt, Megf8, Mir691, Nphs1os, Ip6k2, Hars1, Fgf3, Gldnos, Klk12, Mir1956, Stk11, Srek1,
Aff2, mmu-miR-199a-5p, Rybp, mmu-miR-341-5p, Mir5116, mmu-miR-212-3p, mmu-miR-346-5p, Acin1, mmu-miR-10a-3p, Gm14023, Adamtsl1, Ar, Lims1, Pced1b, Six2, Tor1aip1, mmu-miR-92b-3p, mmu-miR-196a-1-3p, Gm17066, Lifr, 2410004B18Rik, Hemgn, Mir3475, Zfr, Dvl2,
Masp1, mmu-miR-883a-3p, Sirt6, 4930544D05Rik, Mgat5b, Parn, Rab5if, Cacnb2, mmu-miR-18a-3p, Wnk2, Acf1, Lyzl4, Chsy1, mmu-miR-6418-5p, mmu-miR-369-5p, Ap2b1, mmu-miR-532-3p, mmu-miR-692, mmu-miR-25-5p, Brd10, Lrrc2, mmu-miR-412-3p, Klf4, Mir6395, mmu-miR-743b-3p,
mmu-miR-3098-5p, mmu-miR-3100-3p, Mir486, Schip1, Ttbk2, mmu-miR-466b-3p, Mir6389, Gm5089, Mir6408, St7l, Efna3, mmu-miR-139-3p, Neil2, Hoxc10, Ctu2, Eif4a1, mmu-miR-679-5p, Rab27b, mmu-miR-3471, Asap1, Tshz2, Fam151b, Grid2, Arhgap29, mmu-miR-5615-5p,
Arc, Stat5b, Plg, Ppp2r2b, Marveld1, Prok1, mmu-miR-188-3p, Rev3l, mmu-miR-541-5p, Cd96, Ikzf2, mmu-miR-299b-5p, Uqcc5, Tnfsf12, Mettl23, Hoxc9, mmu-miR-149-3p, Gata6, Klf5, Krtap6-2, Mrpl10, mmu-miR-496a-3p, Atp6v0d2, Fzd4, mmu-miR-143-5p,
mmu-miR-3109-5p, Cdan1, Dcbld2, mmu-miR-1224-3p, 1110046J04Rik, Mir218-1, mmu-miR-6418-3p, Mir6240, Psip1, Prickle2, Kbtbd4, mmu-miR-3094-3p, Gcc1, Dntt, mmu-miR-466l-3p, Ubn2, Mdp1, 1700123O20Rik, Mir6414, Hivep1, mmu-miR-760-5p, Pyroxd1, Or8d4, Slc12a5, Il22,
Mir28b, Aloxe3, mmu-miR-669p-5p, Katnbl1, Fbxo11, Col4a3, Tada2b, B3gnt3, Tbx4, Soat2, Vcpkmt, mmu-miR-185-3p, Kat6b, mmu-miR-217-3p, Zfpm2, mmu-miR-19a-5p, Mrps18b, Carmil3, Slc25a2, Cela2a, mmu-miR-218-1-3p, Mir466k, Or5d14, mmu-miR-297a-5p, Zfp219,
Ehmt1, Sh3d19, mmu-miR-93-3p, Tubb3, Wnt8a, Yars1, Tox, Zfp574, Epor, 3110045C21Rik, mmu-miR-1193-5p, Copg1, Slc25a22, mmu-miR-3089-5p, mmu-miR-3077-3p, Pabpn1, Mir804, Atp2b2, Phldb1, Gm5547, Mir100hg, Angpt2, mmu-miR-132-5p, mmu-miR-3109-3p, mmu-miR-3084-5p,
Ssu2, mmu-miR-487b-5p, Hoxa5, Tgfbr3, mmu-miR-3100-5p, mmu-miR-291b-5p, Or1q1, Snapc5, Pitx2, Cend1, Mir130c, 1700007J10Rik, Cadm3, Mir599, Abcg4, Hjv, Wrap53, Or13e8, Ankrd40, Cyb561a3, Slc7a7, Fam76a, Gpx1, mmu-miR-188-5p, Ints6,
Taar9, Prrt1, Pappa, Nxph4, Hoxc8, Alg9, Vkorc1, Sh3kbp1, Mir6417, B4galt4, mmu-miR-1966-3p, Zbtb39, 3110099E03Rik, mmu-miR-671-3p, mmu-miR-494-3p, Slc14a1, Unc13d, mmu-miR-412-5p, Slc29a1, Map7d1, Sox11, mmu-miR-1188-3p, Arl8a, mmu-miR-320-5p, mmu-miR-5621-5p,
Wrn, Gna11, Taf8, Rfesd, Kel, Spi1, Mir6351, Rilp, Misp, Mycbp2, Pappa2, 1700113H08Rik, mmu-miR-410-3p, Adgrg6, Edc4, Slc26a3, H2ap, Pigv, mmu-miR-3070b-5p, Mir467h, Pikfyve, mmu-miR-466h-3p, Hs6st2, Or51k1, Ralgps2,
BC028528, mmu-miR-208b-3p, Gm10494, 4921511C10Rik, 1700055C04Rik, Mir6406, 3110021N24Rik, Hes1, mmu-miR-106b-3p, Fbxl5, 4930448I18Rik, Mirlet7a-2, BC096441, Hnrnpa0, mmu-miR-3105-3p, Chd1, Mir411, Dtymk, Tgfb1, mmu-miR-214-3p, Srrd, Speg, Gata3, Mir694, Ammecr1,
mmu-miR-3099-3p, Lmo4, mmu-miR-324-5p, Skor1, Mir323, Foxd2os, Chst15, Prdx5, Adcy6, Zdhhc1, Mir136, Snhg10, Unc45a, mmu-miR-465c-5p, Hinfp, Mir1902, Ccl27a, Htr1b, Rreb1, Abcg5, Gm20063, mmu-miR-92a-1-5p, 2610035F20Rik, mmu-miR-3076-5p, mmu-miR-455-5p,
Zfp652, Scoc, Mir18, mmu-miR-293-3p, mmu-miR-1982.2-3p, Slc14a2, AI314278, BC005537, Mcc, Ehf, Sp1, mmu-miR-196a-2-3p, Rhd, Or11q2, Hivep2, mmu-miR-150-5p, Axin1, Tbpl1, Gm6213, Gata5os, mmu-miR-3064-3p, Syne2, Vsx2, mmu-miR-185-5p, Blvrb,
Gdpd3, mmu-miR-5129-3p, Mir133c, Aldh18a1, Usp11, Ppp1r37, 4930413F20Rik, mmu-miR-19b-3p, Myt1l, Tmem178b, Etv1, Nfkb1, mmu-miR-193a-3p, D130009I18Rik, Vamp3, Zmat2, mmu-let-7a-2-3p, mmu-miR-132-3p, mmu-miR-16-5p, Hspa9, 1700010K23Rik, Nrp2, St3gal6, Cyb561d1, Kcna10,
Sema3g, Tasor, Mir1966, LTO1, Bcl2l10, mmu-miR-592-5p, mmu-miR-6540-3p, Kif26b, Sim2, Tomm6, Irs1, Vstm2a, 1110059G10Rik, Rgs7bp, mmu-miR-3097-5p, Plxnb3, 2610307P16Rik, mmu-miR-3062-5p, mmu-miR-30e-3p, Ppp1cc, mmu-miR-1199-5p, Errfi1, Elavl2, mmu-miR-206-3p, Prpf40a,
4930511A02Rik, mmu-miR-3076-3p, mmu-miR-466b-5p, Pogz, Mir5124a, mmu-miR-1935, mmu-miR-133b-3p, Mir19b-1, Lgals6, Xpo1, Mab21l1, Hmbox1, Bco2, 4930548J01Rik, Cnot7, mmu-miR-466c-5p, Srsf1, Uaca, Mir329, C3ar1, Id2, mmu-miR-877-3p, mmu-miR-411-3p, Prelid1, mmu-miR-299b-3p,
Tcf7l1, Nfatc3, Ppp2r3a, Sap30, mmu-miR-129-2-3p, Rbbp4, mmu-miR-433-3p, Uchl3, mmu-miR-5617-5p, Lypla2, mmu-miR-758-3p, Btrc, Aopep, Txlng, Mir690, Hspa1l, mmu-miR-486-3p, Slc23a2, mmu-miR-344d-3p, D7Ertd443e, Farp2, mmu-miR-211-3p, Gm6297, Ncapd2, Fan1,
4930405A21Rik, Mir5101, Prcd, Atp5mc3, Mir1950, Tmod3, Abcb7, Usp15, mmu-miR-3093-5p, Plekhm1, Tmem63a, Pigbos1, Ctcf, mmu-miR-341-3p, Dlg2, mmu-miR-423-3p, mmu-miR-127-5p, mmu-let-7b-5p, mmu-miR-30c-5p, Mbnl1, mmu-miR-1941-3p, D430036J16Rik, Adgrl4, mmu-miR-33-5p, Zeb1,
Btbd3, Tnfaip8, Mir5108, Phf23, Gm1653, mmu-miR-325-5p, 1810010H24Rik, Mir423, mmu-miR-184-5p, Fbxl20, Pdcd4, Prkra, Igsf1, Daam1, Mir1907, mmu-miR-295-3p, Gcnt2, Sptb, mmu-miR-496a-5p, Scarna10, Atp11b, Lpar2, Krt2, Cyb5d1, mmu-miR-743a-3p,
mmu-miR-324-3p, mmu-miR-148a-5p, mmu-miR-574-3p, mmu-miR-3572-3p, mmu-miR-5617-3p, Rpl8, Dsg4, Dlat, Clrn3, Gata2, Snrnp200, Lgi1, Lgals4, Pdlim4, Inha, Susd6, Gm6525, Rbms2, Tamalin, Twnk, Tomt, Neurog3, mmu-miR-1968-5p, mmu-miR-466c-3p, Amotl1,
Tradd, Uqcrq, Mir6365, mmu-miR-434-3p, Pinc, mmu-miR-3094-5p, Mir6337, Mir6358, Rcn2, Hdac2, mmu-miR-20a-5p, Ntrk3, Mybpc3, Cep95, Mir145b, mmu-miR-345-3p, E2f2, Enc1, Adrb2, Grin2b, mmu-miR-3070a-3p, mmu-miR-208b-5p, mmu-miR-196a-5p, Zfp84, Helz,
Mbd2, Cnppd1, Ptgir, Slc35d3, Pknox2, Snord66, Nr0b1, Mir434, Trim15, C130083M11Rik, Ech1, mmu-miR-3075-3p, mmu-miR-1941-5p, Hoxa7, mmu-miR-181d-5p, Zswim8, Gm13293, mmu-miR-5129-5p, Tyw2, Clec9a, A930003A15Rik, 6330418K02Rik, Mir380
